apical constriction involved in gastrulation
Drosophila melanogaster, Gene Ontology annotations

The actin-mediated process that results in the contraction of the apical end of a polarized columnar epithelial cell, contributing to the process of gastrulation.

Identifier: GO:0003384
Parent terms: is a apical constriction; part of epithelial cell morphogenesis involved in gastrulation
Child terms with annotated genes: apical constriction involved in ventral furrow formation (2)
Aspect: biological process
Evidence codes: IGI genetic interaction; IMP mutant phenotype

Genes annotated directly (8):
- cta (concertina): involved in, IGI with Gprk2 PMID:24026125
- fog (folded gastrulation): involved in, IMP PMID:24026125
- Gprk2 (G protein-coupled receptor kinase 2): involved in, IMP PMID:24026125
- RhoGAP71E (Rho GTPase activating protein at 71E): involved in, IMP PMID:27551058
- Rok (Rho kinase): involved in, IMP PMID:25092658
- smog (smog): involved in, IMP PMID:26780298
- sqh (spaghetti squash): involved in, IMP PMID:25092658
- Traf4 (TNF-receptor-associated factor 4): involved in, IMP PMID:21986496

Further genes annotated to more specific terms (1):
- RhoGEF2 (Rho guanine nucleotide exchange factor 2)
